reactive oxygen species metabolic process
Xenopus tropicalis, Gene Ontology annotations

The chemical reactions and pathways involving a reactive oxygen species, any molecules or ions formed by the incomplete one-electron reduction of oxygen. They contribute to the microbicidal activity of phagocytes, regulation of signal transduction and gene expression, and the oxidative damage to biopolymers.

Identifier: GO:0072593
Synonyms: reactive oxygen species metabolism; ROS metabolic process
Parent terms: is a metabolic process
Child terms with annotated genes: superoxide metabolic process (24); hydrogen peroxide metabolic process (10)
Aspect: biological process
Evidence codes: IEA electronic annotation

Genes annotated directly (2):
- ncf1 (neutrophil cytosolic factor 1): acts upstream of or within, IEA
- prex1 (phosphatidylinositol-3,4,5-trisphosphate-dependent Rac exchange factor 1): acts upstream of or within, IEA

Further genes annotated to more specific terms (31):
duox2, sh3pxd2a, ncf4, cat.2, nox1, prdx1, prdx3, nox5, ncf2, gpx1, cat.3, sod1, ccs, duox1, cyb5r4, noxo1.2, LOC100495179, sod3, LOC101733866, sod2, cybb, prdx5, nox4, sh3pxd2b, LOC100494804,
prdx2, cyba, noxa1, cat, prdx4, noxo1
